GO0032593 insulin responsive compartment
Mus musculus, miEAA, miRWalk GO mature

microRNAs (7):
mmu-miR-26a-5p, mmu-miR-340-5p, mmu-miR-301b-3p, mmu-miR-19b-3p, mmu-miR-324-3p, mmu-miR-362-5p, mmu-miR-9-5p
